# hsa-miR-23b

Organism: Homo sapiens
Source: Harmonizome dataset TargetScan Predicted Nonconserved microRNA Targets
Set type: microRNA
Association: target gene-microRNA associations predicted using nonconserved miRNA seed sequences
Measurement: association by computational motif search

microRNA 23b. microRNAs (miRNAs) are short (20-24 nt) non-coding RNAs that are involved in post-transcriptional regulation of gene expression in multicellular organisms by affecting both the stability and translation of mRNAs. miRNAs are transcribed by RNA polymerase II as part of capped and polyadenylated primary transcripts (pri-miRNAs) that can be either protein-coding or non-coding. The primary transcript is cleaved by the Drosha ribonuclease III enzyme to produce an approximately 70-nt stem-loop precursor miRNA (pre-miRNA), which is further cleaved by the cytoplasmic Dicer ribonuclease to generate the mature miRNA and antisense miRNA star (miRNA*) products. The mature miRNA is incorporated into a RNA-induced silencing complex (RISC), which recognizes target mRNAs through imperfect base pairing with the miRNA and most commonly results in translational inhibition or destabilization of the target mRNA. The RefSeq represents the predicted microRNA stem-loop. [provided by RefSeq, Sep 2009] (NCBI Entrez Gene Database, 407011)

Genes (424):
SNRPGP15, PRELID3B, SST, TRIM14, SERINC1, USP51, ABCC5, MT2A, RGS18, GPRASP1, PAH, PCMTD2, B4GALT4, C15orf32, MBOAT7, PCDH18, NGLY1, MCM4, ODF2, TESMIN, FYB1, TBC1D24, CCNH, DDX47, DCLRE1A,
TMEM245, EXOC1, SNRPG, MAK16, TMEM68, LYZ, RPL31, ST20-MTHFS, C15orf40, AGGF1, NAA16, ANXA10, DEPDC1, MED4, PALM3, ZNF680, FASTKD3, UQCRFS1, SESTD1, USP45, TTC23, MIS18A, NSRP1, TTC39B, MTHFS,
GABRG1, ABCA8, NCOR1, IGSF10, F2R, KRT12, MS4A3, ZNF280D, RGS8, SDHD, ADGRE2, SV2B, AGPAT4, TEX30, KLHL7, CTCFL, ZNF676, TFAM, MICU3, ZMYND11, CSE1L, INTU, MTERF1, GIMAP7, TMEM128,
ZNF257, TLK1, C1orf146, PLEKHA5, FBXO25, ZNF254, GPR180, ZNF267, UPP2, ISOC1, ZNF721, ADGRG6, MACROD2, STXBP6, SCG5, TRPM7, ZNF138, COX20, EFHC2, ZNF701, ZNF114, CTSC, ZNF107, LTV1, SLC1A1,
ROBO1, C3orf52, NUTM2F, ASAH2, ZNF100, CRISPLD1, GPR155, BEX5, TRIM36, RBBP6, ZNF626, GPALPP1, ACO1, HEXIM1, NUTM2G, TBL2, AQP9, SPEF2, NDUFA2, CHGB, TYMSOS, SLC44A5, ZNF578, C10orf88, SERPINB7,
KLHL13, MAGEA8, OSBPL3, GLT6D1, A1BG, CENPN, COQ7, SKIL, NEDD9, ZDHHC21, ZNF30, ZNF732, SERTAD4, CCDC73, ZNF85, TTF1, SRSF1, MESP1, TMPRSS11E, HIBCH, CDH1, SLC15A4, ABHD18, ASNS, ZNF493,
LAMTOR1, SENP6, GPR22, RGPD1, AFG2B, MAGEA1, KPNA7, ZNF208, ZNF263, ZNF761, COX16, LMBR1, TES, PNRC2, HOXD13, NCCRP1, SGPP1, AAGAB, SPART, SMN2, PNN, KRTAP1-1, VBP1, HTR1F, CNKSR2,
ZNF782, SYNJ2BP-COX16, TCP11L1, LMAN1, FAHD1, GPC6, PARL, SAMD3, CARD8, PABPC5, PRPH2, ZNF681, CCDC102A, VIP, ECHDC1, ARG1, ZNF575, CAB39L, YTHDF1, GOLGA6C, SLC25A36, APAF1, UQCR10, SEC23A, SNRPE,
TRMT5, RPS19BP1, FKBP5, TXK, BEX4, CLEC12B, SMN1, MARVELD3, SIKE1, RIC1, SMPX, IHO1, C17orf58, MTMR8, ATE1, UMPS, RFK, MAGEB10, CDC40, COL4A5, UBE2V2, TRANK1, E2F8, WSCD1, PTPRQ,
MBL2, CCDC62, TRAPPC6B, ZNF382, PNO1, PROSER1, SEM1, SPATA18, CLMP, RP2, KLF8, ATAD1, AFF4, ZNF117, KRT6B, SKP1, CRELD1, C5orf22, ZNF461, COMMD6, NFX1, NEK10, ZNF682, AZI2, ALG13,
AP1S2, ACAA1, ARMC8, N4BP2L2, BLOC1S6, PKP2, ZNF714, SLC25A17, TRNT1, PANX3, TSNAX, C9orf85, ZNF695, ZNF765, ENGASE, LGR4, PTGR3, PATE2, ZNF677, TMOD3, GOLM1, MEIOC, SP100, C2CD4A, ADH4,
DTNA, ZNF813, SGO1, ZNF669, FANCD2, KRTAP4-7, ATG2B, ANKRD33B, WDR20, KRTAP4-9, TSR2, HRG, PKDREJ, FFAR4, TMEM50A, DLC1, ANGPTL1, BTNL8, NAP1L3, FAM217A, SLC6A15, DKC1, PRTFDC1, TREM1, DENND10,
SAA2, JMJD6, ZNF708, ERI2, CPPED1, ENO2, UBQLN3, GET1, RNF38, GPBP1L1, PRLR, ZNF655, ANGPTL7, XKRY, ST18, KCTD3, SLC35G3, NOL8, POC1B, OXCT1, GNAS, GHITM, PJA1, XKRYP7, PDK4,
MARCHF1, GARIN1B, CEP44, MAP4K3, ZNF91, HPGD, TADA1, SLC17A5, ZNF253, PDHA1, SAMD9, GOLGA8B, OCIAD1, CCDC34, ACYP2, RNF168, CDIN1, WBP2NL, ZNF473, PRIMA1, FCRL2, FDX1, ZNF750, MAGEB18, ZIC4,
MED12L, SLC66A1LP, IQCE, UFM1, PDHX, RBM6, MAPK9, RIMKLA, CAB39, EPHA3, ARMS2, PRR13, SYT4, SAMD12, KCNV2, SLC38A2, SLC9A1, RBM26, ANP32A, DDX4, TMEM144, ZNF780B, OXNAD1, TMPRSS11D, SIGLEC1,
SH3YL1, GRTP1, ODF2L, SIRPB1, EDNRB, GCM2, PAXBP1, ATP6V1E1, HESX1, TRDN, ACADSB, GCAT, DDX28, FCHO2, REEP5, ZNF319, PPFIA2, AKT2, SMCO4, LIN54, MCM6, LGR5, RSPH3, AKAIN1, DPY19L4,
TMEM70, ZBTB26, PDE8B, OR7D2, CTAGE1, FBP2, CTCF, SLC4A8, SLC4A10, THUMPD2, TBX5, CNOT4, ZNF287, SLCO3A1, ARFIP1, FIP1L1, DNER, ZNF816-ZNF321P, AASDH, RACGAP1, ZNF136, ASB15, MAN2A2, SNX21

Link: http://www.targetscan.org/cgi-bin/targetscan/vert_70/targetscan.cgi?mirg=hsa-miR-23b
